# Inh L1-6 Vip Slc7A6Os (id:300)

Organism: Homo sapiens
Source: Enrichr library HuBMAP ASCT plus B augmented w RNAseq Coexpression
Set type: marker genes of a cell type
Resource: https://hubmapconsortium.github.io/ccf-asct-reporter/

Genes (93):
BASP1, NAP1L1, PKIA, TCF12, KATNAL1, CHSY1, FHL1, TUBA1A, TOP2B, RB1, CDH2, RBPJ, TGFBR1, ADAMTS12, TMEM170B, GSK3B, ZNF610, CEP15, SOX3, ZNF155, RNF38, IGFBPL1, EDA2R, TMSB15B, ZNF516,
UCHL1, CRABP1, JAM3, TMSB15A, PCDHGB6, VAT1L, MRPL9P1, RAB9B, UBTD2, AKT3, ARSB, NEUROG1, DACT1, SOX4, C18orf54, PHF21B, UBE2R2, SLC18A3, DNAJB5, CLIC4, FBN2, TRBV26OR9-2, MSANTD3-TMEFF1, STON1, VASH2,
SDC2, NEUROD4, CNTLN, PKD2, MAGEL2, MEX3B, DCX, ZNF625, VEZF1, ST8SIA2, TMEM255A, DICER1, SLC36A4, PBX3, ZNF569, FGFR1, HDX, RECK, EBF3, SPSB4, MEX3C, ENO1P2, PTX3, C8orf88, ZNF730,
TRAPPC13P1, AP1S2, KLF7, LOXL3, ZNF738, FBXW11, NREP, CDK14, CCNJ, SOX11, GNAQP1, PBRM1, RAB39A, CEP170, SKIDA1, MYEF2, POU4F2, FAM110B
